lymphocyte differentiation (GO:0030098)
Mus musculus, miEAA, GO Annotations indirect mature

microRNAs (22):
- mmu-miR-126a-3p
- mmu-miR-124-3p
- mmu-miR-182-5p
- mmu-miR-362-3p
- mmu-miR-146a-5p
- mmu-miR-344f-3p
- mmu-miR-96-5p
- mmu-miR-181a-5p
- mmu-miR-126a-5p
- mmu-miR-468-3p
- mmu-miR-211-5p
- mmu-miR-329-3p
- mmu-miR-155-5p
- mmu-miR-9-5p
- mmu-miR-135a-2-3p
- mmu-miR-125b-5p
- mmu-miR-129-5p
- mmu-miR-324-3p
- mmu-miR-31-5p
- mmu-miR-30e-5p
- mmu-miR-7a-5p
- mmu-miR-34b-5p
